Organism: Mus musculus
Source: MSigDB 2026.2.Mm, GO biological process

Members (64):
Gpr65 Ccr2 Ep300 Gimap3 Socs5 Brd2 Socs1 Zfp35 Runx3 Pf4 Rara Kcnk18 Nfkbid Nlrp3 Tnfsf18 Stat5a Prkcz Shb Ripk2 Mir326 Opa1 Malt1 Irf1 Cd69 Zbtb7b
Il23a Mir301 Jak3 Ascl2 Runx1 Hlx Zc3h12a Tbx21 Sh3rf1 Cbfb Anxa1 Il4ra Il2rg Nckap1l Hmgb1 Il4 Nfkbiz Gimap5 Ccl19 Klhl25 Lgals1 Cd83 Ccr7 Bcl6 Il6
Gata3 Loxl3 Ap3b1 Foxp3 Brd4 Tgfb1 Sash3 Smad7 Il27 Il2 Il18 Tnfsf4 Rc3h1 Rc3h2

Set: GOBP_REGULATION_OF_CD4_POSITIVE_ALPHA_BETA_T_CELL_DIFFERENTIATION
regulation of CD4-positive, alpha-beta T cell differentiation
Exact source: GO:0043370
